# phosphoric ester hydrolase activity

Organism: Mus musculus
Source: Gene Ontology annotations
Aspect: molecular function
Further genes annotated only to more specific terms: 349
Evidence codes: IEA electronic annotation

Catalysis of the reaction: RPO-R' + H2O = RPOOH + R'H. This reaction is the hydrolysis of any phosphoric ester bond, any ester formed from orthophosphoric acid, O=P(OH)3.

Genes annotated directly (2):
- Fbp1 (fructose bisphosphatase 1): enables, IEA
- Fbp2 (fructose bisphosphatase 2): enables, IEA

Identifier: GO:0042578
Parent terms: is a hydrolase activity, acting on ester bonds
Child terms with annotated genes: phosphoric diester hydrolase activity (92); phosphatase activity (260); triphosphoric monoester hydrolase activity (1); diphosphoric monoester hydrolase activity (1); phosphoric triester hydrolase activity (2)
